# PD227433

Organism: Homo sapiens
Source: Probes & Drugs

Targets (4):
- FFP: biochemical pActivity 4.6
- GAA (alpha glucosidase): biochemical pActivity 5.05
- MAPT (microtubule associated protein tau): biochemical pActivity 4.6
- NPSR1 (neuropeptide S receptor 1): biochemical pActivity 5.0
